Organism: Gallus gallus
Source: Gene Ontology annotations
Aspect: biological process
Evidence codes: IBA biological aspect of ancestor

Genes annotated directly (1):
- LOC101750690 (tryptophan--tRNA ligase, mitochondrial-like): involved in, IBA

GO term: mitochondrial tryptophanyl-tRNA aminoacylation
The process of coupling tryptophan to tryptophanyl-tRNA in a mitochondrion, catalyzed by tryptophanyl-tRNA synthetase. In tRNA aminoacylation, the amino acid is first activated by linkage to AMP and then transferred to either the 2'- or the 3'-hydroxyl group of the 3'-adenosine residue of the tRNA.
Identifier: GO:0070183
Parent terms: is a tryptophanyl-tRNA aminoacylation; is a tRNA aminoacylation for mitochondrial protein translation
